cytoplasm protein quality control
Saccharomyces cerevisiae S288C, Gene Ontology annotations

The chemical reactions and pathways resulting in the breakdown of misfolded proteins in the cytoplasm, which are either targeted to cytoplasmic proteasomes for degradation or protected by chaperones to shield thermosensitive proteins from degradation until conditions allow disaggregation and refolding.

Identifier: GO:0140455
Parent terms: is a protein quality control for misfolded or incompletely synthesized proteins
Child terms with annotated genes: cytoplasm protein quality control by the ubiquitin-proteasome system (10)
Aspect: biological process
Evidence codes: IMP mutant phenotype

Genes annotated directly (1):
- SEC7 (Arf family guanine nucleotide exchange factor SEC7): acts upstream of or within, IMP PMID:37640758

Further genes annotated to more specific terms (10):
CDC48 FES1 GIM3 HUL5 NPL4 RAD6 UBC4 UBR1 UBR2 UFD1
